Relations of Homo sapiens DAB2 in curated interaction databases, through Pathway Commons

DAB2 interacts with ACE2 (BioGRID) [PMID 34709727]; ACOT9 (BioGRID) [PMID 22323290]; ACTB (IntAct/BioGRID) [PMID 22323290, 26496610]; ACTR2 (IntAct/BioGRID) [PMID 26496610]; AHCY (IntAct/BioGRID) [PMID 22323290, 28877994]; AKT3 (IntAct/BioGRID) [PMID 30833792]; ANKRA2 (IntAct) [PMID 10769163]; ANLN (IntAct/BioGRID) [PMID 26496610]; ANXA1 (IntAct) [PMID 23754495]; AP2A1 (BioGRID) [PMID 22323290]; AP2A2 (IntAct/BioGRID) [PMID 11247302, 22323290]; AP2B1 (BioGRID) [PMID 22323290, 34079125]; AP2M1 (BioGRID/HPRD) [PMID 11247302, 22323290]; APEX1 (BioGRID) [PMID 28986522]; APLP1 (BioGRID) [PMID 11247302]; APLP2 (BioGRID) [PMID 11247302]; APP (IntAct/BioGRID) [PMID 11247302, 32814053]; ATG9A (BioGRID) [PMID 34369648]; ATXN1L (BioGRID) [PMID 16713569]; AURKA (BioGRID) [PMID 22323290]; AXIN1 (BioGRID/HPRD) [PMID 12805222]; BECN1 (DIP) [PMID 27398911]; BMI1 (IntAct) [PMID 34316702]; BMP2K (BioGRID) [PMID 33961781]; CAPZA2 (IntAct/BioGRID) [PMID 26496610].
DAB2 interacts with CCNT1 (BioGRID) [PMID 22323290]; CDC16 (BioGRID) [PMID 21988832]; CDK1 (BioGRID/HPRD) [PMID 12881709]; CFTR (IntAct/BioGRID) [PMID 17110338, 20351096]; CLTA (BioGRID) [PMID 31672988, 34079125]; CLTB (IntAct/BioGRID) [PMID 26496610, 34079125]; CLTC (IntAct/BioGRID) [PMID 22323290, 26496610]; CPSF6 (BioGRID) [PMID 22323290]; CPSF7 (BioGRID) [PMID 22323290]; CSK (BioGRID/HPRD) [PMID 12473651]; CTTN (IntAct) [PMID 28877994]; DAB2IP (BioGRID) [PMID 11812785]; DBN1 (IntAct/BioGRID) [PMID 26496610]; DCAF6 (BioGRID) [PMID 33961781]; DIP2A (HPRD) [PMID 11812785]; DTX2 (BioGRID) [PMID 35198878]; DVL1 (BioGRID) [PMID 12805222]; DVL2 (BioGRID) [PMID 12805222]; DVL3 (IntAct/BioGRID/HPRD) [PMID 12805222]; EGFR (IntAct/BioGRID) [PMID 35384245]; EPS15 (IntAct) [PMID 22648170]; ESR1 (IntAct/BioGRID) [PMID 34591612]; FCHO1 (BioGRID) [PMID 27237791]; FCHO2 (IntAct/BioGRID) [PMID 22323290, 27237791, 28514442, 33961781]; FGFR4 (IntAct/BioGRID) [PMID 35384245].
DAB2 interacts with FGR (BioGRID/HPRD) [PMID 12473651]; FLNA (IntAct/BioGRID) [PMID 26496610]; FN1 (IntAct/BioGRID) [PMID 19738201]; FYN (IntAct) [PMID 17474147]; GAK (IntAct/BioGRID) [PMID 26496610]; GBF1 (BioGRID) [PMID 31519766]; GRB2 (IntAct/BioGRID/HPRD) [PMID 9569023, 10542228, 17474147, 20936779, 22323290]; GSK3A (BioGRID) [PMID 36779422]; GSK3B (BioGRID) [PMID 36779422]; GTSE1 (IntAct/BioGRID) [PMID 26496610]; HDGFL2 (BioGRID) [PMID 33961781]; HNRNPL (BioGRID) [PMID 22323290]; HSPA1A (BioGRID) [PMID 22323290]; HSPA1B (BioGRID) [PMID 22323290]; HSPA7 (BioGRID) [PMID 22323290]; HSPH1 (BioGRID) [PMID 22323290]; IFITM3 (BioGRID) [PMID 34709727]; INPP5D (BioGRID) [PMID 11247302]; IQGAP1 (IntAct/BioGRID) [PMID 26496610]; ISG15 (BioGRID) [PMID 33024031]; ITGB3 (HPRD) [PMID 12606711]; ITGB5 (HPRD) [PMID 12606711]; ITSN1 (BioGRID) [PMID 22558309]; JUN (IntAct) [PMID 15894542]; KIF14 (BioGRID) [PMID 31586073].
DAB2 interacts with LAMTOR1 (BioGRID) [PMID 34079125]; LDLR (BioGRID) [PMID 11247302]; LIMA1 (IntAct/BioGRID) [PMID 26496610]; LRP1 (BioGRID) [PMID 11247302]; LRP2 (IntAct/BioGRID/HPRD) [PMID 10769163]; LRP6 (IntAct) [PMID 22491013]; LRP8 (BioGRID) [PMID 16101684]; MALT1 (BioGRID) [PMID 22323290]; MAPK8 (IntAct) [PMID 15894542]; MAPRE1 (IntAct/BioGRID) [PMID 26496610]; MIB1 (HPRD) [PMID 11812785]; MYH9 (IntAct/BioGRID) [PMID 26496610]; MYO18A (IntAct/BioGRID) [PMID 26496610]; MYO19 (IntAct/BioGRID) [PMID 26496610]; MYO6 (IntAct/BioGRID/HPRD) [PMID 11906161, 11967127, 15837803, 17187061, 18429820, 19805065 and 6 more]; NAPA (IntAct) [PMID 28877994]; NAPG (IntAct) [PMID 28877994]; NCK1 (IntAct) [PMID 17474147]; NECAP1 (HPRD) [PMID 17762867]; NONO (BioGRID) [PMID 31815296]; NUP155 (BioGRID) [PMID 22323290]; PHGDH (IntAct) [PMID 28877994]; PICALM (IntAct/BioGRID) [PMID 26496610]; PIK3R1 (IntAct) [PMID 17474147]; PIN1 (BioGRID/HPRD) [PMID 12881709].
DAB2 interacts with PLEKHA7 (IntAct) [PMID 28877994]; PPP1CB (IntAct/BioGRID) [PMID 26496610]; PRDX1 (BioGRID) [PMID 22323290]; PRKCB (BioGRID/HPRD) [PMID 10542228]; PRKCD (BioGRID/HPRD) [PMID 10542228]; PRKCG (BioGRID/HPRD) [PMID 10542228]; PYCR1 (BioGRID) [PMID 22323290]; RAC1 (BioGRID) [PMID 31871319]; RAC2 (BioGRID) [PMID 31871319]; REPS1 (BioGRID) [PMID 33961781]; RHOA (BioGRID) [PMID 31871319]; RHOB (BioGRID) [PMID 31871319]; RHOD (BioGRID) [PMID 31871319]; RHOF (BioGRID) [PMID 31871319]; RHOH (BioGRID) [PMID 31871319]; RHOU (BioGRID) [PMID 31871319]; RPN1 (IntAct) [PMID 28877994]; RPRD1B (IntAct) [PMID 28877994]; RPSA (IntAct) [PMID 28877994]; RRBP1 (IntAct) [PMID 28877994]; RSPRY1 (IntAct) [PMID 28877994]; RTRAF (BioGRID) [PMID 22323290]; SAFB (IntAct) [PMID 28877994]; SDC4 (IntAct) [PMID 28877994]; SEC13 (IntAct) [PMID 28877994].
DAB2 interacts with SEC23A (IntAct) [PMID 28877994]; SEC23B (IntAct/BioGRID) [PMID 22323290, 28877994]; SEC24B (BioGRID) [PMID 22323290]; SEC24C (IntAct) [PMID 28877994]; SEH1L (IntAct) [PMID 28877994]; SEMA7A (IntAct) [PMID 28877994]; SEPHS1 (IntAct) [PMID 28877994]; SEPTIN2 (IntAct) [PMID 28877994]; SEPTIN7 (IntAct) [PMID 28877994]; SERPINB4 (IntAct/BioGRID) [PMID 28514442]; SERPINH1 (IntAct) [PMID 28877994]; SET (IntAct) [PMID 28877994]; SETD1A (IntAct) [PMID 28877994]; SF1 (IntAct) [PMID 28877994]; SF3B2 (BioGRID) [PMID 22323290]; SFPQ (IntAct) [PMID 28877994]; SGF29 (IntAct) [PMID 28877994]; SGIP1 (BioGRID) [PMID 27237791]; SGTA (IntAct) [PMID 28877994]; SH3GL1 (IntAct) [PMID 28877994]; SH3KBP1 (IntAct/BioGRID) [PMID 14596919, 19531213, 28877994]; SHKBP1 (IntAct) [PMID 28877994]; SIPA1L3 (IntAct) [PMID 28877994]; SLBP (IntAct) [PMID 28877994]; SLC25A41 (IntAct/BioGRID) [PMID 26186194, 28514442, 33961781].
DAB2 interacts with SLC43A3 (BioGRID) [PMID 33961781]; SMAD2 (IntAct/BioGRID/HPRD) [PMID 11387212]; SMAD3 (IntAct/BioGRID/HPRD) [PMID 11387212]; SMAP2 (BioGRID) [PMID 29395067]; SMN1 (IntAct) [PMID 28877994]; SMN2 (IntAct) [PMID 28877994]; SMTN (IntAct) [PMID 28877994]; SMURF2 (BIND/IntAct/BioGRID/HPRD) [PMID 15231748]; SNRNP70 (IntAct) [PMID 28877994]; SNW1 (IntAct) [PMID 28877994]; SNX9 (IntAct) [PMID 28877994]; SOD1 (IntAct) [PMID 32814053]; SORBS1 (IntAct) [PMID 28877994]; SORBS2 (IntAct) [PMID 28877994]; SPINT1 (IntAct) [PMID 28877994]; SPTAN1 (IntAct) [PMID 28877994]; SPTBN1 (IntAct) [PMID 28877994]; SQSTM1 (IntAct) [PMID 28877994]; SRC (IntAct/BioGRID/HPRD) [PMID 12473651, 28877994]; SRRM2 (IntAct) [PMID 28877994]; SRRT (IntAct) [PMID 28877994]; SSR1 (IntAct) [PMID 28877994]; STOML2 (IntAct) [PMID 28877994]; STON2 (IntAct) [PMID 28877994]; STX6 (BioGRID) [PMID 34079125].
DAB2 interacts with STX7 (BioGRID) [PMID 34079125]; SUMO2 (BioGRID) [PMID 32786267]; SYNPO (IntAct/BioGRID) [PMID 26496610]; TFAP2A (BioGRID) [PMID 22323290]; TGFBR1 (IntAct/BioGRID/HPRD) [PMID 11387212]; TGFBR2 (IntAct/BioGRID/HPRD) [PMID 11387212]; TGOLN2 (IntAct/BioGRID) [PMID 29568061]; TRIO (BioGRID) [PMID 22323290]; XPO1 (BioGRID) [PMID 26673895]; YLPM1 (BioGRID) [PMID 22323290]; ZDHHC5 (IntAct) [PMID 31402609].